Organism: Homo sapiens
Source: ChEA3 tissue library, brain
Content: genes co-expressed with the factor in samples of this tissue

Co-expressed genes (300):
NSRP1, ZNF563, BPTF, EIF4BP4, MRGPRD, KCNA10, COX6CP8, ACTR3BP1, BNIP3P6, TRIM13, PSMD6, PROZ, RBM17P2, SMPD4P2, BTNL8, MRPS35P3, KIAA0408, MCF2, AC084121.14, RP11-420K14.2, ZNF33B, AC024937.2, RP11-420K14.3, ACVR2A, MTCYBP13,
RHOT1P3, SLC25A38P1, ZMYND19P1, NDUFB10P2, RP11-359I18.1, DRP2, C5AR2, GPX6, INMT, TCP1, ZNF333, VN1R87P, METTL21EP, FDPSP3, ZNF785, C1orf105, ANXA13, SPATA13, DBF4, RP11-345F18.1, GCNT2, AC139103.1, UACA, TMEM184A, NSUN6,
IDO1, ENPP7P2, TMEM161A, ZNF519P3, RP4-800O15.3, ASZ1, SYNC, RP11-420K14.6, CLEC4C, DDX50P2, SMIM31, RP11-758N13.3, PEX11B, OR8B4, ODAPH, CT476828.20, DLGAP5, DPYS, CHST12, ALPI, TRAPPC2, FBXO46, OR8B6P, PADI4, AC156455.2,
SENP8, PRRG4, LGALS2, DSG3, HMGCR, RP11-506H20.2, BMS1P2, ZBTB8B, PIK3R4, LYL1, RP11-217O12.1, DSTNP2, MYL6P5, PAX4, LTBR, TPTE2P1, ITGAL, NIBAN3, CHST14, SLC50A1, PARP4P3, PPIG, ZNF225, CYP2B7P, AMD1P4,
SLC39A8, TASL, SIGLEC9, BSND, TMEM191A, TSPAN10, KRT13, ZNF716, TRIM7, TRIM72, AL354828.2, RP11-1084A12.1, FAM86FP, PAIP2, ARID2, REG3A, TMEM41A, RP11-356M17.1, CCN6, SLIRP-OT1, KICS2, RP1-283E3.4, RP11-51L5.7, TMEM236, G6PC1,
SLFN12L, RP11-8L18.2, AC023908.1, WASHC2EP, FCAR, RP11-56P9.10, LTN1, LARS1, PSMA3P1, C3orf85, FBXO48, RP11-169K19.1, HNRNPCP3, CASS4, C7orf33, RP1-76C18.1, RANP4, DUXAP9, CTC-559E9.13, UBBP5, FAM25A, SLC23A1, SAA2-SAA4, FPR2, RPS20P22,
RP11-192I24.1, ACTG1P9, UGT2A3, LGALS9DP, RP11-351O2.2, IGKJ2, SHISAL2A, RP11-407P2.1, RP11-226E21.4, PHB1P12, CDC123, AL135791.1, CCER1, SPDYE17, CTC-281F24.3, GCSHP2, OR2AK2, ACER1, OR3A3, CYP2B6, TLR6, RP11-249L12.1, XRCC6P2, TMEM191C, POTEG,
CCDC150, RP5-944M2.4, RP11-548K12.6, FLT3LG, AC019109.1, RP11-15G8.1, RPL23AP35, OR7A15P, CASP10, RP11-419C19.3, LY6D, METTL8, MSTN, TRIM26, RP11-104C4.2, RSL24D1P8, HNRNPA1P53, GJD4, CYP3A7, MTAP, FAM91A3P, GARIN4, SLC27A5, CHP2, RPSAP52,
RPL23AP32, CTD-3193K9.1, CEACAM20, VDAC3, UGT1A1, CTD-2381F24.1, RP3-465N24.5, CYTL1, RP11-756A22.7, RP11-108M12.2, SPRYD4, SPMIP5, ADAM6, CCDC179, PCDHB9, PDE4DIPP4, VPS25, RP11-382B18.5, RP1-296G17.3, KLK10, CTD-2547E10.6, RP11-955H22.2, RP11-123C21.2, IFITM4P, KHDC1L,
MRPL44, TLE6, GALNS, VDAC1P1, GBP6, SYNJ2BP-COX16, FAM74A4, OOSP1, KRT8P36, SFT2D1, RP1-274L7.4, HYAL3, RP11-403I13.9, RP1-172N19.1, ADH4, MDS2, RIOK1, MS4A7, C1orf56, OR5AH1P, KCNE1, ZNF738, HSH2D, FER1L5, GGT6,
DFFB, RP11-382D8.3, C14orf39, POU5F1B, RP11-75A9.3, GALR1, STARP1, AC064850.4, PNLIPRP1, IGHG4, EXOC3L2, DUXAP8, UGT2B17, IGHG2, ARFGAP2, DCAF13P3, TRIM49B, MLKL, RP11-368M16.7, ALDOB, TIMM23B, HNRNPA1P16, RP11-481L19.3, TEN1, TIMM17B,
RP11-215A19.2, SEC14L6, TMEM221, ANTXRLP1, RP11-486A14.1, RP11-416K24.1, AC138028.1, FCGR2B, NDUFA5P5, TNFRSF9, RP11-506K19.1, AC055876.1, MSH2, MRPL42P4, ARHGAP42P5, SIGLEC10, C8orf44-SGK3, PBLD, NCCRP1, GS1-600G8.4, RP11-145A3.4, CTCFL, ZNF140, RP11-331G2.6, SEMA4A

Transcription factor: CENPBD1 (CENPB DNA-binding domain containing 1, pseudogene)
